# hemochromatosis type 2A

Organism: Xenopus laevis
Source: Alliance of Genome Resources disease annotations
Evidence codes: IEA electronic annotation

A hemochromatosis type 2 that has material basis in homozygous or compound heterozygous mutation in the HJV gene on chromosome 1q21.

Associated genes (2):
- hjv.L (hemojuvelin BMP co-receptor L homeolog): implicated via orthology, IEA based on HJV (Hsa)
- hjv.S (hemojuvelin BMP co-receptor S homeolog): implicated via orthology, IEA based on HJV (Hsa)

Identifier: DOID:0111027
Synonyms: HFE2A; HJV-related condition
Parent terms: is a hemochromatosis type 2
